Organism: Mus musculus
Source: miEAA, miRWalk GO mature

microRNAs (10):
- mmu-miR-301b-3p
- mmu-miR-223-3p
- mmu-miR-541-5p
- mmu-miR-136-5p
- mmu-miR-15a-5p
- mmu-miR-425-5p
- mmu-miR-190a-5p
- mmu-miR-7b-5p
- mmu-miR-181a-5p
- mmu-miR-9-5p

microRNA set: GO0031023 microtubule organizing center organization
